epithelial tube morphogenesis
Bos taurus, Gene Ontology annotations

The process in which the anatomical structures of a tube are generated and organized from an epithelium. Epithelial tubes transport gases, liquids and cells from one site to another and form the basic structure of many organs and tissues, with tube shape and organization varying from the single-celled excretory organ in Caenorhabditis elegans to the branching trees of the mammalian kidney and insect tracheal system.

Identifier: GO:0060562
Parent terms: is a morphogenesis of an epithelium; is a tube morphogenesis
Child terms with annotated genes: embryonic heart tube morphogenesis (23); branching morphogenesis of an epithelial tube (27); mammary gland duct morphogenesis (1); endothelial tube morphogenesis (5); renal tubule morphogenesis (27); metanephric tubule morphogenesis (3); epithelial tube formation (24); nephric duct morphogenesis (3)
Aspect: biological process
Evidence codes: IEA electronic annotation

Genes annotated directly (2):
- KDR (kinase insert domain receptor): involved in, IEA
- SLIT2 (slit guidance ligand 2): involved in, IEA

Further genes annotated to more specific terms (82):
- ACVRL1 (activin A receptor like type 1)
- BMP4 (bone morphogenetic protein 4)
- BMP7 (bone morphogenetic protein 7)
- BSG (basigin)
- CCDC40 (coiled-coil domain 40 molecular ruler complex subunit)
- CELSR1 (cadherin EGF LAG seven-pass G-type receptor 1)
- CITED1 (Cbp/p300 interacting transactivator with Glu/Asp rich carboxy-terminal domain 1)
- CSNK2B (casein kinase 2 beta)
- CTNNB1 (catenin beta 1)
- CTSH (cathepsin H)
- DEAF1 (DEAF1 transcription factor)
- DLL1 (delta like canonical Notch ligand 1)
- DNAAF1 (dynein axonemal assembly factor 1)
- DVL1 (dishevelled segment polarity protein 1)
- DVL2 (dishevelled segment polarity protein 2)
- EDNRA (endothelin receptor type A)
- ENG (endoglin)
- FGF1 (fibroblast growth factor 1)
- FGF10 (fibroblast growth factor 10)
- FGF2 (fibroblast growth factor 2)
- FOXH1 (forkhead box H1)
- FUZ (fuzzy planar cell polarity protein)
- GATA3 (GATA binding protein 3)
- GATA4 (GATA binding protein 4)
- GDF2 (growth differentiation factor 2)
- GJA1 (gap junction protein alpha 1)
- GREM1 (gremlin 1, DAN family BMP antagonist)
- HES1 (hes family bHLH transcription factor 1)
- HOXA11 (homeobox A11)
- HS3ST3A1 (heparan sulfate-glucosamine 3-sulfotransferase 3A1)
- HS3ST3B1 (heparan sulfate-glucosamine 3-sulfotransferase 3B1)
- IHH (Indian hedgehog signaling molecule)
- IRX1 (iroquois homeobox 1)
- IRX2 (iroquois homeobox 2)
- IRX3 (iroquois homeobox 3)
- KLHL3 (kelch like family member 3)
- LGR4 (leucine rich repeat containing G protein-coupled receptor 4)
- LMO4 (LIM domain only 4)
- LRP2 (LDL receptor related protein 2)
- MEF2C (myocyte enhancer factor 2C)
- MEGF8 (multiple EGF like domains 8)
- MESP1 (mesoderm posterior bHLH transcription factor 1)
- MET (MET proto-oncogene, receptor tyrosine kinase)
- MICAL2 (microtubule associated monooxygenase, calponin and LIM domain containing 2)
- MKS1 (MKS transition zone complex subunit 1)
- MMP14 (matrix metallopeptidase 14)
- MTHFD1L (methylenetetrahydrofolate dehydrogenase (NADP+ dependent) 1 like)
- MTSS1 (MTSS I-BAR domain containing 1)
- NKX3-1 (NK3 homeobox 1)
- NOG (noggin)
- NOTCH1 (notch receptor 1)
- NOTCH2 (notch receptor 2)
- NPHP3 (nephrocystin 3)
- NRARP (NOTCH regulated ankyrin repeat protein)
- OSR1 (odd-skipped related transcription factor 1)
- PAK1 (p21 (RAC1) activated kinase 1)
- PAX2 (paired box 2)
- PHACTR4 (phosphatase and actin regulator 4)
- PKD1 (polycystin 1, transient receptor potential channel interacting)
- PKD2 (polycystin 2, transient receptor potential cation channel)
- PLXNB2 (plexin B2)
- PRICKLE1 (prickle planar cell polarity protein 1)
- PTCH1 (patched 1)
- RASIP1 (Ras interacting protein 1)
- RHOB (ras homolog family member B)
- RYR2 (ryanodine receptor 2)
- SCRIB (scribble planar cell polarity protein)
- SEMA3E (semaphorin 3E)
- SIX1 (SIX homeobox 1)
- SLC39A12 (solute carrier family 39 member 12)
- SMO (smoothened, frizzled class receptor)
- SOX17 (SRY-box transcription factor 17)
- TBX2 (T-box transcription factor 2)
- TBX20 (T-box transcription factor 20)
- TCF21 (transcription factor 21)
- TGFB1 (transforming growth factor beta 1)
- TIE1 (tyrosine kinase with immunoglobulin like and EGF like domains 1)
- TMEM59L (transmembrane protein 59 like)
- TRAF6 (TNF receptor associated factor 6)
- VANGL2 (VANGL planar cell polarity protein 2)
- WNK4 (WNK lysine deficient protein kinase 4)
- WT1 (WT1 transcription factor)
